regulation of nervous system development
Homo sapiens, Harmonizome dataset GO Biological Process Annotations 2023

Any process that modulates the frequency, rate or extent of nervous system development, the origin and formation of nervous tissue. (Gene Ontology, GO_0051960)

Link: http://amigo.geneontology.org/amigo/term/GO_0051960
Set type: biological process
Association: gene-biological process associations from curated gene annotations
Measurement: association by literature curation

Genes (47):
- ANXA2 (annexin A2)
- ASCL1 (achaete-scute family bHLH transcription factor 1)
- ASCL2 (achaete-scute family bHLH transcription factor 2)
- BHLHE40 (basic helix-loop-helix family member e40)
- BHLHE41 (basic helix-loop-helix family member e41)
- BMAL1 (basic helix-loop-helix ARNT like 1)
- CTNNB1 (catenin beta 1)
- CX3CL1 (C-X3-C motif chemokine ligand 1)
- CX3CR1 (C-X3-C motif chemokine receptor 1)
- DLL1 (delta like canonical Notch ligand 1)
- DOCK7 (dedicator of cytokinesis 7)
- ELAPOR2 (endosome-lysosome associated apoptosis and autophagy regulator family member 2)
- FXR1 (FMR1 autosomal homolog 1)
- GBX1 (gastrulation brain homeobox 1)
- GBX2 (gastrulation brain homeobox 2)
- HELT (helt bHLH transcription factor)
- HES1 (hes family bHLH transcription factor 1)
- HES2 (hes family bHLH transcription factor 2)
- HES3 (hes family bHLH transcription factor 3)
- HES5 (hes family bHLH transcription factor 5)
- HES6 (hes family bHLH transcription factor 6)
- HES7 (hes family bHLH transcription factor 7)
- HEY1 (hes related family bHLH transcription factor with YRPW motif 1)
- HEY2 (hes related family bHLH transcription factor with YRPW motif 2)
- HEYL (hes related family bHLH transcription factor with YRPW motif like)
- HLTF (helicase like transcription factor)
- HMGB2 (high mobility group box 2)
- IL1B (interleukin 1 beta)
- KIF14 (kinesin family member 14)
- LEF1 (lymphoid enhancer binding factor 1)
- LGI4 (leucine rich repeat LGI family member 4)
- NKX6-2 (NK6 homeobox 2)
- NPHP3 (nephrocystin 3)
- NSUN5 (NOP2/Sun RNA methyltransferase 5)
- PER2 (period circadian regulator 2)
- PRUNE1 (prune exopolyphosphatase 1)
- PTN (pleiotrophin)
- PTPRZ1 (protein tyrosine phosphatase receptor type Z1)
- S100A10 (S100 calcium binding protein A10)
- SIRT2 (sirtuin 2)
- TENM4 (teneurin transmembrane protein 4)
- TNFRSF1B (TNF receptor superfamily member 1B)
- TYMP (thymidine phosphorylase)
- WNT3 (Wnt family member 3)
- YAP1 (Yes1 associated transcriptional regulator)
- YTHDF2 (YTH N6-methyladenosine RNA binding protein F2)
- ZPR1 (ZPR1 zinc finger)
